Xiphias gladius: curated Gene Ontology annotations
Source: UniProt-GOA
Evidence codes: ISS sequence or structural similarity

extracellular region (cellular component, GO:0005576)
- bglap (Osteocalcin): located in, ISS

mitochondrial matrix (cellular component, GO:0005759)
- cs (Citrate synthase, mitochondrial): located in, ISS

citrate synthase activity (molecular function, GO:0036440)
- cs: enables, ISS

hormone activity (molecular function, GO:0005179)
- bglap: enables, ISS

identical protein binding (molecular function, GO:0042802)
- cs: enables, ISS

structural constituent of bone (molecular function, GO:0008147)
- bglap: enables, ISS

carbohydrate metabolic process (biological process, GO:0005975)
- cs: involved in, ISS

cellular response to insulin stimulus (biological process, GO:0032869)
- bglap: involved in, ISS

glucose homeostasis (biological process, GO:0042593)
- bglap: involved in, ISS

negative regulation of bone development (biological process, GO:1903011)
- bglap: involved in, ISS

type B pancreatic cell proliferation (biological process, GO:0044342)
- bglap: involved in, ISS
